Gene set: APAF1
Species: Homo sapiens
Database: Enrichr library BioPlex 2017
Set type: proteins that physically interact with the named protein or belong to its complex
Resource: http://bioplex.hms.harvard.edu/

Genes (10):
- AARSD1 (alanyl-tRNA synthetase domain containing 1)
- ENDOV (endonuclease V)
- DEF8 (differentially expressed in FDCP 8 homolog)
- CRYBA4 (crystallin beta A4)
- WDFY3 (WD repeat and FYVE domain containing 3)
- LYPD4 (LY6/PLAUR domain containing 4)
- OMD (osteomodulin)
- LINC01587 (long independently transcribed non-coding RNA 1587)
- IQCN (IQ motif containing N)
- LGALS7 (galectin 7)
